# ZNF793 human tf ARCHS4 coexpression

Organism: Homo sapiens
Source: Enrichr library ARCHS4 TFs Coexp
Set type: genes whose expression correlates most with the named gene across public RNA-seq samples
Resource: http://amp.pharm.mssm.edu/archs4

Genes (299):
ABCA9, ABCC9, AC005281.1, AC012454.4, AC016712.1, AC025335.1, AC073065.3, AC110926.4, AC111200.2, AC156455.2, ACBD7, ACOT11, ADAMTS4, ADAMTSL3, ADGRD2, AFG2A, AGO3, AL354828.2, ALG14, AP005901.1, AP1M1, AP4S1, ARMC10, ASB18, ASB3,
ASTN2, ATP1A4, BCAS4, BNIP3P28, BNIP3P37, BTBD7P1, C15orf40, C1orf167, C2CD3, C2orf81, C2orf92, C4orf36, C5AR2, CA5A, CACNA1A, CATSPERG, CCDC122, CCDC30, CCNB3P1, CCT6B, CDHR4, CDKL5, CEACAM22P, CFAP69, CFAP92,
CFAP97D1, CHRNA7, CHST12, CHST6, CLN3, CLN5, CMB9-22P13.1, CMC2, CNKSR3, CNR2, CRPPA, CRYBB2P1, CTC-281F24.3, CTD-2521M24.4, CYB5R5, CYSLTR1, DHODH, DISP2, DMAC2L, DOCK8-AS1, EFCAB11, EFCAB12, EFCAB6, F2RL3, FAM153CP,
FAM177A1, FAM228B, FAM241A, FBXL18, FBXL20, FBXO48, FGF22, FSIP2, FTO, GABPB2, GALR1, GEMIN6, GNRHR2, GOSR1, GPR137C, GRAMD4P3, GTF2IRD2, HCAR1, HELB, HERC2P5, HERC2P8, HINFP, HMGB1P39, HNRNPA1P54, HYKK,
IFT22, IGHVII-30-43, IHO1, INTU, IZUMO2, KAT7, KCNG4, KCNJ15, KCNJ6, KCNK6, KCTD19, KIAA1328, KIF6, KIR3DX1, KLHL33, KPNA5, L2HGDH, LASP1NB, LHFPL5, LINC02210, LRRC57, LRRC74B, LRTOMT, LYPD5, LYRM4,
MAPKAPK5, MAS1, MBD5, MCF2L2, MDS2, MED15P9, METTL21A, METTL2B, MGAT4C, MGC2752, MIPOL1, MOGAT3, MORC4, MORN3, MPLKIP, MPV17L, MRPS17P1, MTCO1P25, MTRFR, MYLK3, NDUFV3, NEDD4, NEK5, NKAP, NMNAT1,
NPFFR1, NSRP1, NUGGC, ODF2L, OLA1P2, OLA1P3, OLAH, OPA3, OPHN1, OR7D2, OR7E94P, ORAI2, ORC4, ORC6, P2RX5-TAX1BP3, PCDHA4, PCDHA9, PCDHB1, PCDHGA6, PCDHGA8, PDE11A, PDE4C, PEX26, PGBD4, PKD1L2,
PLEKHD1, POLR2J3, PPP5D1P, PRR19, PRSS27, PSPN, PTGR2, RAD51D, RASGRP3, RILPL1, RNFT2, RP1-296G17.3, RP1-34L19.1, RP11-111M22.2, RP11-153I24.5, RP11-153M7.3, RP11-15G8.1, RP11-270M14.1, RP11-286N22.8, RP11-2I17.1, RP11-307A17.2, RP11-331G2.6, RP11-484L7.2, RP11-570L14.1, RP11-586D19.1,
RP11-77H9.1, RP5-1000K24.2, RPAP2, RPP14, RPS6KA5, SAG, SBF2, SENP7, SFT2D2, SH2D3A, SHISA9, SLC14A2, SLC25A16, SLC27A5, SLC35E3, SLC36A2, SLC60A2, SLC9A4, SPACA6, SPATA6L, SPC25, SPINK9, SPIRE2, SPRYD4, SRGAP1,
SSTR2, SUZ12P1, TBC1D8B, TCAF2, TCEANC2, TLCD2, TMC7, TMEM105, TMEM116, TMEM145, TMEM182, TMEM192, TMEM212, TMEM213, TMEM266, TMPRSS11BNL, TOGARAM2, TRIM72, TRIM73, TSLIG3C, TSPAN10, TTC7B, USHBP1, USP8, WDPCP,
WTIP, XKR4, XKR9, XPNPEP3, XXBAC-BCX105G6.12, YIPF4, ZBTB25, ZBTB8A, ZBTB8B, ZC3H8, ZDHHC24, ZKSCAN3, ZNF169, ZNF26, ZNF268, ZNF273, ZNF283, ZNF320, ZNF333, ZNF347, ZNF382, ZNF383, ZNF397, ZNF431, ZNF445,
ZNF506, ZNF527, ZNF554, ZNF556, ZNF562, ZNF583, ZNF605, ZNF665, ZNF674, ZNF70, ZNF713, ZNF716, ZNF726, ZNF766, ZNF774, ZNF785, ZNF788P, ZNF791, ZNF8, ZNF829, ZNF844, ZNF850, ZNF891, ZNF99
